microRNA set: phosphatidylinositol phosphate biosynthetic process (GO:0046854)
Species: Mus musculus
Database: miEAA, GO Annotations indirect mature

microRNAs (97):
mmu-let-7b-5p, mmu-miR-103-3p, mmu-miR-10a-5p, mmu-miR-10b-5p, mmu-miR-1192, mmu-miR-1195, mmu-miR-1198-5p, mmu-miR-1199-5p, mmu-miR-122-5p, mmu-miR-1224-5p, mmu-miR-124-3p, mmu-miR-1251-5p, mmu-miR-126a-3p, mmu-miR-129-5p, mmu-miR-149-5p, mmu-miR-155-3p, mmu-miR-155-5p, mmu-miR-15a-5p, mmu-miR-17-5p, mmu-miR-181a-5p, mmu-miR-188-5p, mmu-miR-19b-3p, mmu-miR-1b-5p, mmu-miR-208a-5p, mmu-miR-216b-5p,
mmu-miR-223-3p, mmu-miR-23a-3p, mmu-miR-23b-3p, mmu-miR-26a-5p, mmu-miR-297a-5p, mmu-miR-297b-3p, mmu-miR-298-5p, mmu-miR-29a-3p, mmu-miR-29b-3p, mmu-miR-29c-3p, mmu-miR-301a-3p, mmu-miR-301b-3p, mmu-miR-3061-3p, mmu-miR-3063-3p, mmu-miR-3065-5p, mmu-miR-3089-5p, mmu-miR-3095-5p, mmu-miR-3110-5p, mmu-miR-324-3p, mmu-miR-326-3p, mmu-miR-329-3p, mmu-miR-330-5p, mmu-miR-339-5p, mmu-miR-340-5p, mmu-miR-344f-3p,
mmu-miR-3475-3p, mmu-miR-34b-5p, mmu-miR-362-3p, mmu-miR-363-5p, mmu-miR-381-3p, mmu-miR-421-3p, mmu-miR-425-5p, mmu-miR-466a-3p, mmu-miR-466b-3p, mmu-miR-466c-3p, mmu-miR-466d-3p, mmu-miR-466e-3p, mmu-miR-466f-3p, mmu-miR-466i-3p, mmu-miR-466l-3p, mmu-miR-466m-3p, mmu-miR-466n-3p, mmu-miR-466o-3p, mmu-miR-466p-3p, mmu-miR-467f, mmu-miR-467g, mmu-miR-483-5p, mmu-miR-495-3p, mmu-miR-5101, mmu-miR-5114,
mmu-miR-5125, mmu-miR-5133, mmu-miR-5135, mmu-miR-539-3p, mmu-miR-541-5p, mmu-miR-547-3p, mmu-miR-665-3p, mmu-miR-669b-5p, mmu-miR-669f-3p, mmu-miR-669i, mmu-miR-669j, mmu-miR-669m-3p, mmu-miR-706, mmu-miR-709, mmu-miR-758-3p, mmu-miR-759, mmu-miR-7b-5p, mmu-miR-804, mmu-miR-873a-5p, mmu-miR-876-5p, mmu-miR-878-5p, mmu-miR-9-5p
